Organism: Drosophila melanogaster
Source: Gene Ontology annotations
Aspect: molecular function
Evidence codes: IDA direct assay; IEA electronic annotation

Genes annotated directly (1):
- scu (scully): enables, IDA PMID:12917011; IEA

GO term: 17-beta-hydroxysteroid dehydrogenase (NAD+) activity
Catalysis of the reaction: a 17-beta-hydroxysteroid + NAD+ = a 17-oxosteroid + NADH + H+.
Identifier: GO:0044594
Parent terms: is a steroid dehydrogenase activity, acting on the CH-OH group of donors, NAD or NADP as acceptor
Child terms with annotated genes: testosterone dehydrogenase (NAD+) activity (1)
